TAL1 (part 4 of 4)
Homo sapiens, Harmonizome dataset ENCODE Transcription Factor Targets

T-cell acute lymphocytic leukemia 1.  (NCBI Entrez Gene Database, 6886)

Link: http://www.ncbi.nlm.nih.gov/gene/6886
Set type: transcription factor
Association: target gene-transcription factor associations by binding of transcription factor near transcription start site of gene
Measurement: transcription factor DNA-binding by ChIP-seq

Genes, continued:
PEPD, RPL22L1, NCAPD3, MOSPD1, DEGS1, PSMD10, MITF, SPNS2, APOA5, PARVB, SEC24A, CCR1, ERGIC1, MNX1, VAT1, STRIP2, COA1, TRIM8, KLK8, MNAT1, PAIP2, CLCA2, ARID1B, SARM1, SEL1L3,
IFI27, BORA, AFDN-DT, WDR38, TPP2, HSPA8, STXBP5, AFG2A, ZBTB34, CHIT1, C1orf174, MYO9A, ZNF638, KLHDC8B, COPS7A, MAP4K1, TOE1, VEGFA, CWH43, MFAP1, ABHD14A, RPL31, SH3TC2, PAK1IP1, AVPI1,
MCRIP2, MESD, CUL1, SDR39U1, ZNF142, WAC, UBA5, SCFD2, MCCC1, TNPO3, RNF182, NONO, NUFIP2, IFT80, BRD8, ARHGDIB, AANAT, MRPL17, IRAK4, WDR75, EVI5L, MIR2861, AIRN, ST3GAL2, SLC38A1,
HMG20A, RAB5A, CDKN2C, METTL2A, MAFF, ARG2, CDC14A, BEST3, SNRPD3, CNOT11, ZNF57, SLC51A, NOAZFP, ISG20, NKAPD1, TSG101, CIAO2B, GOLGA1, SMG9, REST, CCDC6, BRMS1, SNURF, TSC22D2, SEPHS2,
SCGB1C1, SLC45A4, EIF2B5, ZNF585B, RAG1, RNF216, ZCCHC14, SPC24, ADCY6, CTSL, RFC2, RABGAP1L, SLC39A8, AGL, KCNN4, TUBGCP6, UBE2T, ISYNA1, H4C11, TBC1D20, CDR2L, SOCS3, HEY1, GRIN1, SLC35A4,
ST20, GDE1, LOC100506804, HOXB2, TRMT61B, CA1, MSL2, CD200R1L, NF1, PTTG1IP, CAPZB, UBE2N, TFIP11, JUND, OPTC, NSRP1, ISY1, GATAD2B, ALG8, BACC1, TBK1, PKLR, PLEKHA8, USP47, ANTXR2,
DNAJC14, ELF5, KCNH2, FUNDC2, STIL, NFRKB, MIR4710, ERCC4, LNP1, HOXB6, MAST2, MATCAP2, PRR11, LOC150776, XPNPEP2, SPA17, LRTM1, GAL3ST4, RNF141, GYPB, ZNF408, GUCD1, MAP3K5, CBLL1, BBS12,
LGI1, CNDP1, AP5S1, TMEM129, BEST1, KLHL41, MAD2L1, NALF1, TSPAN3, HSD17B4, CACNA2D3, ZNF655, RBM23, CENPU, CFAP58, DIAPH3, MED6, DDX18, RALA, COMMD10, TOR1B, RNASE9, ELP3, SLC25A17, CHCHD4,
RPL17, KHDC1L, SH3BP5, ZNF524, FAM91A1, SACM1L, KDM2B, DDX39B, COX7B, AK7, PSMD2, SLC25A19, DYNLT2, PLK1, TMEM217, MRPS21, SECTM1, TTLL4, LOC728730, LOC100507564, ACD, TM4SF19, LIPH, ZNF236, WDR90,
MTRR, HRH4, NFKBIE, MRPL48, GYPE, WRN, APMAP, LILRB4, LIN37, ATOSB, BBS4, LIN9, UQCRQ, CLK2, LENG8, ARHGAP5, KCNK15, IPO11, EXOC3-AS1, GRSF1, MOCS2, BCAR3, USP38, MAPRE1, FAM169A,
ACSL1, TMEM198, ARB2A, SNAPC2, NDUFAF6, ST3GAL1, VIRMA, FNTB, USP14, SLC18A3, POFUT4, MIR3655, GLA, LOC642236, MRTFB, MIR3656, BLTP3A, TXLNA, CCDC78, SPART-AS1, GSS, MED28, DGKH, USP31, KRT15,
PPP2R5E, NEIL1, HSP90AA1, KRT222, CETN2, GPR155, PPP2R3B, TASOR2, ZNRD2, MRPL47, FUBP1, MRPL18, PLA2G1B, IL6, SEC14L2, JOSD2, THG1L, ATG16L2, CHPF, CYP4F3, MYD88, LCOR, WRAP73, NUP58, MBD1,
PON2, AMER1, ZNF718, TET1, SNORD114-10, C1orf53, DENR, FOXL2NB, THAP1, BCL2, ECI2, AARS2, SNX29P2, BTF3, IER2, STX10, PDCL2, SLAMF6, RARA, ZSCAN9, PODXL, ANKRD37, GLTPD2, RNF146, LAMTOR2,
YWHAE, ZNF474, SLC30A2, CLSPN, PLCB3, LOC399815, PLA2G12A, RBIS, HIP1, LRRC8D, LOC339874, SNORD68, DSTYK, CACNA1C, PRORP, PAQR4, EXOSC1, LYSMD1, BLOC1S3, POP7, PRSS27, CRPPA, RABL3, F8A1, TBC1D5,
SEC63, RNF186, H1-1, ZNF846, PANK2, MTOR, FBXW5, IRX1, ELMO2, SLC25A16, PON3, BCL2L12, HACD4, CAPNS2, FAM168B, DMKN, TUBB2A, TIMM22, PLEKHG2, DNAJB3P, FBL, ABHD14A-ACY1, SP8, ZNF628, PUS10,
LOC729506, CTTN, ST7-AS1, FAM53C, CYBC1, RAD51D, TRIM65, SSR4, CISH, CXCR1, SGF29, FILIP1, DEPP1, MIR550B1, KLHL17, SEC24D, PFN4, KAT2A, TSPO2, RWDD2B, CLEC2B, ELOVL5, SIK3, PIP4P1, PPWD1,
RPS25, HECW1, TMPRSS11F, RASGEF1B, CPEB4, BCAP31, DTL, ACADSB, SLC39A6, MRPS28, PNPO, YTHDF3, DHRS12, DNAJC9, UBQLN4, ZNF33A, SCAMP1, QTRT2, GNPNAT1, TVP23B, RND2, NANOG, TCF7L2, FHDC1, TRIM58,
IDH3G, TTC5, NAT8, LCN12, ZNF260, LSM3, NUDT22, TBC1D8, RAD51C, MTF2, MIR141, MRM3, SAMD13, MND1, RBM48, SMC5, MIR1292, USP36, RNF2, TMEM14A, LBH, AGK, ZNF25, FIRRM, BCRP3,
USP49, WASF2, ATG2B, CFLAR-AS1, TAF5L, TSACC, XBP1, DDX28, PCDHB15, AP2S1, THAP4, TXNL1, TUBE1, POP4, HIF1A, DDA1, ATP6V0D1, RNF169, TRPM2, CAPG, SMCR5, KMT5C, COPZ1, SMCO1, GNPDA2,
PLXNA3, CDNF, LANCL1, PTGER3, GSDMD, ZNF432, CYP51A1, RPA2, TDP1, PTDSS2, PRKCG, ATP11B, ACACA, TMED4, IFITM1, YEATS2, ELAPOR1, GPATCH4, BTBD18, KATNBL1, PLN, ZIC5, LOC100130298, TOMM22, MIR3131,
TNNT2, PES1, CCT7, PELI3, CIB1, SOST, IL4, DNAI2, PSMA3, ANKRD33B, DHX38, TGOLN2, CBFB, APP, SHISA7, TLR5, FOXJ3, FGD3, XIST, ARHGEF15, DKKL1, BLOC1S5, DPH6, MIR17HG, ADAT2,
GLG1, RHEB, LIG4, CD24, PHKA1, ZNF107, TUT7, FBXW11, ANXA4, OR51B5, G6PC3, CCNG2, ABCB9, TMEM41A, GATAD2A, FCHO2, UNC13D, ZNF573, RNASEH2C, FLI1, MRPL22, GDF11, MTHFD1, ZNF280A, SIDT2,
CPQ, ADGRG1, KYAT1, AP2A1, SYTL1, GP6, ANXA9, AMBRA1, ROPN1L, EEF1AKMT2, QARS, ANAPC10, MPHOSPH10, FAM174C, RUMY4, ZNF670-ZNF695, GRPEL2, ASH1L, PPM1K, STXBP3, HAUS4, FGD6, ETV3, NUCB1, ARL4D,
MIR647, CCS, FOXN4, DAPK1, ATIC, C1orf56, PTGES3, HEXB, RPL10, MIR4453HG, MRPL30, NBEAL2, ZNF148, WNT6, CBX8, CHMP4B, MIR877, TRMT1L, FTSJ3, AKR1A1, ETV1, XPR1, MIR4443, CEP162, SEC13,
ZNF367, KMT5A, GON7, ZNF571, PKP4, LETMD1, DNAJC8, THAP6, SLC48A1, CSF1, UBXN1, CES2, HTATSF1, IRAG1-AS1, PRPF38A, MRPL9, IFT38, STRN3, UBQLN3, ADGRG7, ZNF792, WHRN, PGM2, RNASEH2B, HHEX,
CD6, FKBPL, SMIM10, SSR1, PTDSS1, FAM219A, OFD1, TULP2, RPP25L, HOXC9, OR4K17, SRRD, TACC3, ZNF442, ACVR1, LOC100133091, CCDC157, GFRA2, LOC728743, H3C13, ACY1, FANCG, TSNARE1, GATC, H3-3A,
PSMG1, DCTN1, DALRD3, RPS8, PNO1, COG1, EIF2B4, BUD13, UXS1, RPS24, ENOSF1, NHLRC3, ZNF493, CCNE1, MMP15, SHROOM1, NANOS1, BID, FANCL, LINC00482, TOPORS, AMZ2, NXF1, PRDM10, TERC,
DBI, CFAP91, GPR108, EMP3, PEX14, MYO1F, DHRS13, DLD, FAM138D, CD164, SNORD24, PFAS, STON2, CARHSP1, ZNF48, SNX14, TBC1D14, ERC1, PQBP1, SLMO2-ATP5E, PCNX4, SMPD2, DNAJC24, ANKRD12, HBS1L,
PPP1R27, GEMIN8P4, ERCC2, RAB28, IGFALS, CD44, USP29, ACSL3, CFAP298, NEDD4, GPHN, CENPO, CAPN7, FKBP7, ARHGEF37, PLBD2, HSPH1, DCAF10, SFT2D3, DDX39A, ANKHD1-EIF4EBP3, SOCS4, FRAT2, PSENEN, NVL,
KLK3, SARS1, TMEM205, HHIPL1, GDF15, FAM53A, DOCK8, CACNA2D4, PDCD11, NUPR1, SLC29A1, PEX6, IFT70B, TRAPPC13, SLIRP, SNORD45C, TMCC2, RBM14-RBM4, GSKIP, SMAD5, DDX12P, PGR, HUNK, MCM5, VPS4B,
ZFP69, CCDC8, CMPK1, POFUT1, FAM222B, DOK2, CLPTM1, LOC388553, RABEP1, UBXN8, ST7L, SCAF4, ITGB3BP, HPS4, BAZ2B, FOXP1, TIMM21, SPOCD1, ENDOD1, GUCY2EP, UBAP1L, HSF4, GMFB, TXNIP, GSTA2,
DPY19L1, HSPBP1, GORASP1, MRPL3, AIRIM, KAT7, TRA2B, SLC67A1-AS, JTB, AAMDC, SELPLG, ANKRD54, SLC25A32, APPL1, PI4K2B, HIC2, DAAM1, GUSB, PPP1R3B, LOC648691, ZNF445, CASP3, MTHFD2L, CPXM1, FTX,
TSPAN17, CLPP, CNOT8, SLC22A11, TMEM131, RPL18, DNAJC9-AS1, MIR589, HNF4A, DDX56, APTX, INO80E, IFT70A, FAF2, CCR7, VPS50, SNUPN, MAFK, ACOX3, ICE2, MIR4515, SLC19A1, SPOCK2, NCSTN, EIF1B,
DDX11L2, TMX2, PAQR3, MLEC, RAD23B, PTPRCAP, AKR1D1, CFLAR, RDH14, HERC1, CYLC2, CPNE5, LIPE, UCA1, MYADM, ZMYM4, EVI5, AZGP1P1, GNG5, PCK1, MIR3960, ZDHHC17, GNL2, GFOD1, PIH1D2,
THNSL1, GREB1L, CASP8, PTER, UBOX5, ARPC4-TTLL3, USP33, ZNF675, CKB, RAD9A, CSF2, NFIC, PIH1D1, ARL2BP, PLA2G4C, SLC25A33, LDHAL6A, ZNF407, NLRP6, PLAA, MKKS, CCNF, RIN1, FAT1, WDHD1,
REX1BD, ZNF583, CORO7-PAM16, SPPL2A, ARRDC1, HIPK1, CHRM1, MIR4505, ADAM8, CLTB, NDUFAF5, ZNF596, SLC25A10, QNG1, RBM27, KAT2B, THRB, SNRPA, CLASP1, HDC, ENTPD3-AS1, DUT, DBF4B, G6PD, MBOAT4,
DHX8, HIGD2A, MGST2, DONSON, METTL2B, MRPS24, SARS2, PALS1, PRMT3, ZNRF2, SLC37A1, NDUFS4, TMEM132B, DEPDC4, EAPP, CCT3, NHLRC4, KLHL28, MIR638, CFAP418, SKI, CD276, MKRN1, NAGPA, PLSCR2,
CCNDBP1, EID1, SNX21, CORT, PCNA-AS1, MIEN1, DCTN6, ERI1, SIRAL2, ID2, STIP1, ECE1, SLC1A4, SCARNA16, DMAP1, NUP35, FBXO30, FBXO11, C1orf162, PARP2, ZNF764, C14orf93, ASL, LOC100288181, C19orf12,
ZBTB43, ADCK5, RANGAP1, ANKRD22, PGLYRP3, LOC440700, NUP62CL, TCAIM, MAPKAPK5, PRICKLE3, F2, TMCO1, IRF2BP2, TPTEP1, ANGPTL4, CBFA2T3, CEP72, NR1H3, RBSN, LOC148413, TRIM35, CNOT6, DAG1, PIP4P2, NMD3,
IFIT1B, LMCD1, RBM47, FAM234A, ARID1A, COPS8, ARFRP1, GTF2F1, CAND2, SLC24A1, MBTPS1, ROGDI, PLEKHA6, METTL4, GTPBP2, PPIA, TUBB4B, LENG9, RLIM, XPNPEP3, SNORD38A, PPP2R2A, NOL7, HERC4, ANKRD61,
TOX4, TMEM192, EIF3E, TBL1XR1, COX16, MVD, KCNQ1, SSBP3, ANP32A, DDX20, G3BP1, PEX1, SMAP2, GNPDA1, MAB21L3, TBCE, BDH2, SPRR2F, GSTZ1, UBXN11, PNMT, TEX22, CTH, ARL6IP6, APOL2,
MS4A5, PLAAT3, ASPH, RGS3, CDK11B, ERCC8, OGFRL1, MIR212, HBP1, TMEM144, USP12, RNF167, RRP8, CLDN12, CENATAC, ZFAND3, RNF170, NCKAP5L, VPS45, FTO, LOC100287944, IMPA2, HACL1, EOLA2, PITX1,
TIMM13, FGGY, OSM, PCGF1, MXD3, KIAA2013, FCAMR, SNORA80B, YWHAH, NADK2, RSL24D1, DGKA, CRB1, PSME4, ALPK3, FUT4, TAF5, TRIM38, ACP5, PPARD, RBP2, DPP9, MSMB, H4C16, RAB30,
AQP2, UBA6, C16orf54, MIR29B1, COX10, MATCAP1, ALAS2, MIR182, ADAM10, CEP85L, BCL7C, NOD1, ZEB2-AS1, CABP2, KRT36, MIR4716, PTCH1, POLR3G, ALDH18A1, PPBPP2, PHB1, FMNL3, PKMYT1, OSBPL11, DPM3,
FUCA1, C15orf40, WDR26, PID1, GALNS, AASDH, PHF21A, AK1, RHAG, ZNF771, EHD4, ELAVL1, CCL25, ZFR, TTI1, AFF3, ADPGK, OXSM, INO80B-WBP1, TRIP6, FBXW2, LOC100379224, AP5M1, TBC1D17, NDUFA3,
DENND6A, LSR, HSF1, PFKFB4, H4C4, NACC1, SLC66A3, DNAL4, ERI3, C15orf62, GANAB, PLD1, PSMD4, BCCIP, LOC440028, CNOT4, TTC1, KRTAP13-1, ARAF, TOP1, RPS27A, ZNF530, ZNRF2P1, GRK6, NDUFB10,
SETD3, FARP2, PIK3CD-AS1, NRAP, ASXL1, RHOC, PROKR1, VPS25, PDCD10, C15orf61, SPART, GDAP2, H4C13, SYK, ZNF823, BARD1, CABP5, BCR, SLC25A11, ATP5MJ, SLC25A14, CALU, NDUFS6, TOMM5, RUFY1,
RPL36A, NECTIN2, ARL8B, MEIOB, WDR70, NQO2, TRAF6, PPM1A, SEC61A1, CCNL2, WDTC1, CRKL, TLNRD1, RETREG2, SEPSECS, PTMA, REXO2, PCSK4, PA2G4, OGFOD3, ICAM1, UNC50, CLEC12A, EPHX2, PSRC1,
CRCP, SLC25A28, GNRHR2, ORMDL1, SERTAD1, RPS6KC1, BCAT1, INTS12, XRCC2, GM2A, RNPS1, PIGK, LAMTOR3, ZNF282, MRPL15, HSPB3, SCN9A, TUT4, FAM47E, ZNF791, ATXN1L, MSMO1, SLC24A5, GRINA, COG8,
THEM4, PTPRF, FEM1A, NOP14, CYP2B6, SOX18, BROX, DMXL2, C1D, SLC27A2, GTPBP3, HSPA13, EXOC3L1, ELAC1, USP34, CHD1L, BRIX1, DDX21, DYNC1LI2, TRIP4, TAF15, LGALS7, UBAP2, TM2D1, TEX14,
FRRS1, GALNT4, SLC25A6, SNAPC1, SAR1A, PTGER4, WDR87, IFNGR1, TRMU, KDM3B, LIMK2, LRRC2, OCIAD1, B9D1, ZNF219, RCBTB2, MAN2A2, ZNF205, EIF2S3, SCARNA2, GPAT3, CNOT2, RNU4ATAC, PGC, COMMD2,
ABCC3, KCNMB3, UBALD2, RPS6KB2, DBP, LOC100268168, TUBB3, ASAH2B, TMEM72-AS1, RPGR, SLC25A24, RRP1B, ROBO3, CEP68, AKR1C1, FAM78A, OAT, UCP2, ATG4A, ATAD2B, CCDC163, TMA7, WWC2-AS2, LRRC27, SEPTIN1,
ANKRD42, MIDN, COQ6, SRA1, INTS2, OR51B4, FOXJ2, MEX3B, TSPAN32, ATP6V0E2, CCDC51, PCDHGB2, CCDC71L, PSD, ITGB2, RNMT, RNF216P1, NME3, THBS3, YWHAG, GLMN, PPP4R3A, NAPA, ZFAND2B, PABPC4,
SFN, PTK2, HNRNPAB, TMEM132D, PDLIM7, FIS1, MTRES1, KCTD2, CD180, LRRC45, WDR81, CCDC196, CPEB2, ZBTB12, TAF9, NSUN2, SLC25A51, TPT1, TSHZ1, CAST, RNF7, KIF9, CDC42EP4, CRNDE, PEX11A,
UCHL5, POC1B, EDEM3, ZSWIM3, CALB1, KIAA0513, PBXIP1, GIMAP1, HLA-A, OR5AU1, MIR194-1, TBC1D2, RAB3GAP1, CRLS1, ABLIM3, SKA1, ATM, SDC4, KATNAL2, IL1B, UQCC5, LINC03122, PROK1, ATP6V1C1, CENPN,
SP5, KCTD21, NCR1, SOAT1, MIS18A, SH3YL1, MRPL51, NUP205, PRRG2, SH2D5, PHGDH, PPP1R16B, MTBP, USP24, HYKK, MTA2, SNORA80E, NUDT18, TMEM120B, JPT1, P3H2, H2BC26, LRRC43, ARHGEF1, CCER2,
NSUN5, ALDH16A1, KLHL35, SCAI, MRPL27, USP46, PLTP, MIR4531, UTS2B, EGR3, FBXO22, FLJ44511, PRPF18, NCAPG, ABHD5, CERS1, DDX55, CSTF2T, INF2, UTP25, RPS19, TMED7-TICAM2, EIF2B3, LRRC14, ARPP19,
WBP2, NIF3L1, FANCE, SSR4P1, ZFP30, ABCF2, TMC6, LINC02716, CIMAP1B, RELN, SLC22A4, SP1, CDC40, UBL3, OR10H5, MTCH1, PRC1, STMN1, ZNF473, TRIM23, SERPINI1, STX5, SPATS1, TBPL1, GASK1B,
ZNF473CR, KIF13A, RPL39L, CRISP2, PLIN1, SYDE2, CCDC162P, CLTC, HSPA4L, EDRF1, USP45, CA13, NR1D1, GGNBP2, RPL21, MIR26B, MAP2K2, LRRC61, ANXA5, ACAP3, RALB, BTN1A1, SIKE1, CFP, CDC7,
TMEM222, GBX2, SRGN, KIF20B, GAB2, ANGPT1, ZNFX1, L2HGDH, CEP83, RHBDD3, TRMT112, ZNHIT2, RASSF7, RPL37A, NTF4, CXCL2, FPGS, NNT, SPRR2D, KMT5B, POC1B-GALNT4, CCM2, VTI1B, EZH1, ACP2,
RAD54L, PARP12, RPL36AL, GSTA5, RBM43, GET4, LINC00520, H1-2, POLE4, TSFM, FOXS1, ZNF622, PEX2, PMS2P3, KCTD20, REEP5, ANKHD1, MDH2, PDE12, ZNF644, RNF19A, TRMT10C, RPS11, DGUOK, IER5,
AK9, PRDX2, FUS, FKBP1A-SDCBP2, TM6SF1, AMFR, ZNF830, LEO1, SYT3, AHSA1, HAUS6, OPA3, ASB17, MAZ, DVL2, USP6NL, COG4, TCFL5, GPI, SLC2A3, APC, TAMM41, P2RX6, SEC22C, B9D2,
COQ4, IL20, AHI1-DT, CA4, LAPTM4B, POMT2, CSGALNACT2, CHPT1, CXXC1, GBP2, ZNF676, MNMIP1, P4HA1, NDUFB4, TUBA1C, SMPDL3B, HMGCS1, PIGC, SERPINB12, NFIL3, UTP6, USP19, MRPL20, PELP1, PKDCC,
MYPOP, F11R, MSTO2P, CD81, LOC440600, MPDU1, BAZ2A, TMEM231, TMEM95, RAB5C, TTC17, TTLL12, PLD4, RNF187, KIF2A, SYCN, MIR4738, SDF4, WDSUB1, MTERF3, PIGZ, ATG3, ZNF512, MRPS18C, SH2B3,
USP18, IFRD1, SMYD2, RUVBL2, CIT, STARD10, GTF2A1, PGRMC2, LDB1, EPB42, SLC25A47, ZNF341, MKNK2, CCT5, NRBP1, SLC16A1, IDO2, TACR2, SELENOS, C6orf141, TRNAU1AP, SLC7A5P1, UGGT2, TSPAN12, PCYT1A,
TRAPPC10, KIRREL2, ABI1, CARD10, TMEM214, C17orf75, LINC00200, ACTR3B, USF1, HNRNPM, GDAP1, ZFAND4, STAG3L4, DCK, YBX3, EDA2R, ST6GALNAC4, DSE, PYM1, KRTAP4-9, OGN, KLHL6, IDH2, BAHCC1, TFEB,
CLN3, SLC9A3-OT1, IZUMO4, PTP4A1, PTPN18, PLEKHO2, NAA15, GLUD1, GARRE1, ESCO1, PPP1R15A, FH, MIGA1, BCOR, COIL, LENEP, SLC22A20P, GOLGA7B, RNF139, TRIM5, MRPL58, MON2, AACS, FOSL2, EIF4E,
CD46, CYB5R4, SLC20A2, SLC33A1, STYXL1, ENTPD6, PDGFB, CNN2, PPOX, TREML4, OSBPL5, TRIAP1, GLCE, AVIL, SAMD4A, TAPT1, OR7E24, ZMYM5, CABYR, FCRLA, NDOR1, HINFP, RASEF, PHF8, AZIN1,
GNAT2, ALDH6A1, ATF7, DGKZ, MIRLET7I, B2M, STAU1, IQCH, DUSP14, RPL32P3, SLC31A1, ATP2A2, OPRK1, MAP3K14, MOCOS, YIPF4, TMEM35B, PDLIM3, SLC22A13, ANKRD10, ABCC6, EHD2, DNM1L, TMEM186, LEKR1,
APOBEC3C, CCDC50, PNMA1, ALOX5, PLSCR3, DYNLT4, GALC, ZNF662, CLIP1, CERT1, BAGE2, COX19, CARMIL1, GPR183, H2BC11, KRTAP10-6, REV3L, SAG, ATP13A2, GOT1, ALG9, C1GALT1, HCN3, TMOD2, AIMP1,
CTSE, CARD6, TEAD4, MIR4766, STK32A, SPECC1, SPATA17, IMMT, CDCA4, CNKSR3, SPAG5, RHCG, SLC39A3, TIMM17B, REV1, ACBD5, SCRT1, USO1, TGIF2, NPRL3, CCND2, R3HDM1, MRPL36, FXR1, USP1,
ZNF687, RMND1, MAP3K20, SNORD12, TMEM168, MEAK7, IMPA1, HPGD, NRBF2, LAPTM5, MATN1, GMPPB, KCND1, RBPJL, GRB2, ZNF548, MLLT11, ZNF746, JUP, UBTD2, COPB2, KDM4B, ASF1A, RDH10, TSSK6,
TECR, C11orf91, TRIM33, PAFAH1B2, LRIG2, PTPRJ, TENT2, PITRM1, SHCBP1, LOC646999, PGAP3, CLINT1, R3HDM4, MAU2, BNIP5, SLC35A3, MIR1324, RPGRIP1L, CEP89, PGAP2, MRPL38, ZNHIT3, RPF1, CROT, ADO,
GPCPD1, CRB3, SLC6A9, TMEM50B, SLC30A6, CIRSR, PLAUR, PAGR1, MTX2, FPR3, MYF5, ISCA2, LPXN, OIT3, DUSP1, SV2A, LOC339807, CXCL5, HDGF, FAHD1, UMPS, TMEM106B, AEN, GMPPA, HOOK3,
CPSF2, TMPRSS3, DOP1A, LYPD6B, STOM, MIR365A, CBX4, UBE2K, SLC9A1, TRIM4, ZRANB2, SLC16A10, AMD1P2, CPLX4, SETBP1, TRAF3, OTUD1, TUBGCP5, WDR41, UBE3D, BRF2, MIR4734, FAM149B1, GIPR, WNT5B,
RHOG, VEGFB, METTL6, ARGFXP2, MRPS31, ECPAS, TMEM185B, ATP6V1F, HAT1, CCDC97, UPF1, ARMC5, ISL2, MBNL2, OR10G7, MEA1, CCNC, NFIX, SBDSP1, EPHB4, BPNT1, CDK14, SPPL3, ANKRD40, LARS1,
EMSY, SZRD1, INTS9, SAT2, SLC33A2, LTO1, UHMK1, IFT20, MIDEAS, SPNS1, LOC644961, TCP11L2, IRF2BPL, FAM169BP, CDC20, TMED9, RGL1, PDE6B, STX16, TUBB1, ZNF594, ZBTB4, CCDC15, SEC31A, DHX9,
AGO2, AMOTL1, KCTD18, CYB5D2, EEF1E1, PKM, SLC66A2, CD96, USP48, SYMPK, NRIP1, EEIG2, AXDND1, LYPD8, SNORD59A, RNF181, CCNJ, ELL, TANK, IL6R, PACS2, SELENOM, ZNF710, KIF21A, TRAPPC2,
PPP1R35, SNORA16A, UBAC2, RBM28, CALM3, ZNF414, ACER3, RFX3, GAL3ST2, TERF2IP, JADE2, PSMB9, LGALS12, EPS15, KMT2E, NSL1, MIR184, CTC1, THUMPD3, ZNF608, CMC2, ZNF778, BCAP29, ELOC, RPS6KA1,
BTC, DAP3, SUOX, H1-6, PPP2R5A, MASTL, RCOR2, HIF1AN, KANSL3, MELTF, SLC7A11, MIR1282, ZBTB8A, PDSS1, TIGD3, NDRG3, PTP4A2, BCAS3, FARS2, ARL2-SNX15, GSE1, TRDMT1, RNF26, KNOP1, IKBKG,
SP2, CAVIN2, PIGW, MAP3K7, IGF1, USP35, TGM2, PRMT7, CAPNS1, MIR191, H3C11, C2orf68, COMTD1, GPR85, TMEM17, RP1L1, LTA4H, SCOC, XTBD1, SEPTIN2, FAM117A, LIPT1, TLE6, NREP, GGCX,
KIZ, CELF6, BANF1, NECAP1, PDCD2L, TMC8, XRRA1, CDCP2, DDIAS, PRH1-PRR4, WDR47, PPP1R15B, ZNF789, LCT, LOC653712, SPAST, TSEN15, ADAT3, MCPH1, NKTR, ZBED6, ZNF22, MIR636, RNF125, MLC1,
HOXB9, TRA2A, CCDC127, ZC3H14, CEP85, ALG5, SPAG8, RPRD1A, SACK1G, NHLH1, RAP2A, ACOT9, NDUFC2-KCTD14, UFL1, PAAF1, NDUFB6, KDM3A, COQ5, HAPLN3, RPS10, LINC00240, ITGA2B, NFATC4, NCDN, CHMP5,
ZNHIT1, PFDN2, TIMM8A, DYNC2I2, CGAS, ITPRID2, EIF5A2, LOC100287042, LNPEP, UBE2V2, MIR3132, MYBBP1A, NOMO1, EXOC4, SLC61A1, KATNAL1, CETN3, PTPN20, LDAH, CHM, NEDD8, RCAN3AS, DLG1, C1orf54, STX16-NPEPL1,
E2F6, PEBP1, IFTAP, MRPS6, TPI1P2, FANCF, PDCD6, PLEKHG4, BSDC1, GPR146, FCGR2A, MLXIPL, LOC728752, EIF1AX, S1PR2, DDX25, PSEN2, SERPINC1, AIFM2, MIR449C, PCGF2, NUDT10, PARP6, GPALPP1, SAV1,
MIR26A2, PPP1CC, TNFRSF10B, TUBA4B, CSNK1D, SMARCC2, GHRL, LTC4S, ZNF516, ANAPC2, HEXA, ACBD4, DNAJB1, SMIM3, LRG1, LRCH3, COG7, TTC19, ZC3H11A, GFI1, LOC286059, TJP1, WIPF1, RAPGEF3, PDGFA,
HPX, POLR2C, SERPINB9, PDAP1, SEC31B, WWOX, C22orf23, FAAP100, L3HYPDH, PITX3, KHDC1, CFAP36, TUG1, ZNF195, MRI1, BAHD1, PHIP, RUNX3, GTF2E1, EMILIN2, PIERCE1, PALB2, LOC100288842, GNPAT, MYO1C,
GTF2H5, FOXL2, PRSS16, NHERF1, PTCD1, GADD45G, SNX27, OXLD1, ZFYVE26, FECH, PRKCA, PPP2R2D, EMD, ZNF799, FADD, PKD1L1-AS1, ILF3, SGO2, GOSR1, CTU2, USE1, MOB2, ZSCAN5B, DIAPH1, MIR4658,
IBA57, ZFYVE27, MAPKAPK5-AS1, ADH5, ACOT8, CD53, LTK, ING3, TUBAL3, SLC22A23, CEL, YDJC, NPAT, PAK1, FGF21, CBX1, TMEM260, DNMT1, ZKSCAN3, HMGXB3, PRXL2B, ATG4B, ZNF775, DDRGK1, CIB2,
OBSL1, CSRP1, ACADM, PIK3R3, DHRS7B, GNA11, RPL23, BZW2, UBE4B, PTEN, GLRX2, CLPB, CSNK1A1, DSCR9, MTERF4, C12orf57, MLF1, CTSW, PHLDB1, TMPRSS9, LIN7C, PLXDC1, PSMD3, SLC19A2, FNTA,
AMBP, GCSAML, DHX15, PAICS, NXPE4, HECTD2, FBXO3, GUF1, ZNF300, DCAF6, SP3, FNDC3A, FRA10AC1, MIER3, ZFP14, JAK2, CATSPERD, RNF130, MIR3678, MYEOV, MIB2, MRPS11, LRR1, TGDS, RAI14,
VGF, TEAD1, ESPNL, NDUFA13, LATS2, TIMM9, PPP1R8, SLC7A6, PSD4, AIF1L, GUSBP5, RAB10, CALHM6, PAPOLA, SLC25A12, KLHDC4, ASCC1, DNAJC1, KIF5B, CAPN10, ALDH5A1, KLF10, CELA2B, TEN1-CDK3, MED7,
PANX1, GLIPR1, CAMKV, ZFP1, ABCB8, CDC6, FOXO4, POLR2D, PURA, ARHGAP11A, MOB3A, VCPIP1, TIPE1, SNX16, TXNRD3, PLEKHS1, NAV3, MARCHF5, ASCC2, SMARCD2, P2RY2, NUDCD2, TBC1D24, KIFC3, LCMT2,
SFSWAP, DNA2, TTC21B, ZNF79, KHK, SBNO2, NDUFA2, CALHM2, TCP11L1, NBEAL1, BRWD1-AS1, TMEM91, DAZAP1, CASS4, VPS37B, NUDT1, ZNF354B, CCIN, LRP12, PGBDF, PRKN, VAMP8, RNASE6, ARMC9, FKBP2,
MIR4781, PIK3R2, KCNAB2, SYNJ1, MIR3917, ACTL9, TBL2, PTGDR2, DNAJC17, LRRC8B, ACP3, PRKACA, CLN5, HSCB, SYT11, CCNB2, MAN2A1, PSMD9, ADAM9, ERO1B, TFAP2D, ALG13, IMP4, TRIM24, MIR3662,
MIR648, PNKD, MRPS30, SLC18B1, NINJ1, CDK10, ELP6, UBXN2A, WDPCP, TIGD6, LRRC3C, CASD1, TM9SF4, PPP6C, BECN1, USP28, ARHGEF40, MAPDA, SETD1A, TMEM11, FAM24B, TUBA1B, ARL5B, RNU5E-1, TIGIT,
CHCHD6, SLC19A3, KLF1, GTF3C4, SYNE1, CUL4B, DNAJA2, PLEKHA4, PLA2G15, SHBG, NIT1, BCL2L10, POLK, GPER1, H1-10, GLRX5, MYO1H, GMPR, RRBP1, BMS1, COX15, CFAP45, IAH1, PLCD3, CAPZA1,
MSMP, SNAI3, FOXK2, EHD3, MTMR12, SPCS2, POLR1H, UBXN6, RUMY1, AGPS, PRPF38B, AKR7A2, METTL26, UTRN, LINC00273, CAPZA2, NDUFS3, TMEM267, ZNF180, SCAND1, GTF2IRD2, ASH2L, SHISA5, PDS5A, POU2F3,
B3GNT3, GJC3, LOC645513, E4F1, GDF1, SMIM11, TMX2-CTNND1, VPS37C, NOP58, GSDMB, PHRF1, ZNF609, EFNA3, ADGRG5, CCDC59, GLB1L, KIAA0825, RNF11, SMYD5, KIAA0586, SAE1, SLC39A9, IGF2R, CCT6A2P, ZNF584,
GNG10, C8orf44, AHCY, LOC100505795, TIMM17A, PFDN1, DUSP22, BCL2L11, QSOX2, IER3IP1, CCAR1, RPL19, FSTL1, STPG1, PGRMC1
